ARAP1
Homo sapiens, miEAA, NPInter mature

microRNAs (15):
hsa-miR-212-5p, hsa-miR-378i, hsa-miR-199b-5p, hsa-miR-378c, hsa-miR-378d, hsa-miR-132-3p, hsa-miR-144-3p, hsa-miR-378b, hsa-miR-378e, hsa-miR-378h, hsa-miR-378f, hsa-miR-378a-5p, hsa-miR-422a, hsa-miR-3129-5p, hsa-miR-199a-5p
